NECA
Homo sapiens, Probes & Drugs

Targets (6):
- ADORA3 (adenosine A3 receptor): biochemical pActivity 7.3
- ADORA2B (adenosine A2b receptor): biochemical pActivity 6.66
- ADORA2A (adenosine A2a receptor): biochemical pActivity 7.8
- ADORA1 (adenosine A1 receptor): biochemical pActivity 7.85
- P2RY2 (purinergic receptor P2Y2): biochemical pActivity 7.47
- TSHR (thyroid stimulating hormone receptor): biochemical pActivity 6.2
